# BL5554 (TWISTNB)

Organism: Homo sapiens
Source: Harmonizome dataset NURSA Protein Complexes
Set type: protein complex
Association: protein-protein complex associations by identification of protein in complex recovered using IP-MS
Measurement: protein complex by immuno-precipitation followed by mass spectrometry

Genes (353):
ACTB, ACTC1, ACTL6A, AHNAK, AIP, AKAP13, AKAP9, ALDOA, ALYREF, ANLN, ANXA2, AP1S1, AP3S1, API5, ARF1, ARF4, ARF5, ARHGAP1, ARHGEF2, ARHGEF6, ARHGEF7, ARID2, ARL1, ARL8B, ATAD5,
ATP6V1D, ATXN10, BAZ1B, BRCA1, CALM3, CAND1, CCAR1, CCT2, CCT4, CCT6A, CCT7, CDC5L, CHD7, CHD8, CHMP2A, CLASP1, CLASP2, CLTC, CNOT1, CNOT12, COPG1, COPZ1, CPSF4, CRYBG1, CSE1L,
CSTA, CTNND1, DCD, DDB1, DDX17, DDX19A, DDX21, DDX39A, DDX3Y, DDX46, DDX5, DDX52, DHX9, DIAPH1, DIDO1, DLAT, DNAJC9, DNM1L, DNM2, DNTTIP1, DSG1, DSP, DYNC1H1, EBNA1BP2, EEF1A1,
EEF1A2, EFTUD2, EIF4A1, EIF4A2, EIF4A3, EIF4G1, ELAVL1, ELOA, ELOB, ELOC, ENO1, EP400, EPPK1, EPRS1, EXOSC10, EXOSC3, EXOSC6, EXOSC7, FANCI, FASN, FBL, FEN1, FIP1L1, FUBP3, GAPDH,
GCN1, GEMIN5, GIT1, GTF2I, GTF2IRD1, GTF3C1, GTF3C2, GTF3C4, GTSE1, H1-1, H1-3, H2AC18, H2AC21, H2AC8, H2BC10, HCFC1, HDAC1, HEATR1, HLTF, HNRNPA1, HNRNPC, HNRNPF, HNRNPK, HNRNPLL, HNRNPU,
HSP90AA1, HSP90AB1, HSPA1B, HSPA1L, HSPA5, HSPA6, HSPA8, HSPB1, HUWE1, IARS1, ILF2, ILF3, INO80, INTS1, INTS2, INTS4, INTS7, IQGAP1, IRX4, KIF23, KIFC1, KLF5, KNOP1, KPNA1, KPNA2,
KPNA4, KPNA6, KPNB1, LMNA, LUC7L3, MAGED2, MAP2K1, MAP2K2, MAPRE1, MARS1, MATR3, MBD3, MDC1, MDN1, MGAT1, MKI67, MSH2, MSH6, MTA2, NAT10, NDRG1, NELFB, NFATC2IP, NFRKB, NHP2,
NIBAN2, NOLC1, NOP56, NOP58, NPM1, NTHL1, NTPCR, NUCLEOLIN, NUDC, NUDT21, NUMA1, NUP107, NUP153, NUP155, P4HB, PABPC1, PARP1, PCBP1, PCBP2, PCMT1, PDCD6IP, PDS5A, PFKP, PHF8, PHGDH,
PKM, PLEC, PLIN3, PMS2, PNO1, POLR1A, POLR1B, POLR1C, POLR1E, POLR1F, POLR1G, POLR1H, POLR2E, POLR2H, POLR3A, PPIA, PRPF40A, PSMD5, PSME3, PTBP1, PUF60, PUS10, PYCR2, RACGAP1, RANBP2,
RANGAP1, RARS1, RAVER1, RBM15, RBM25, RBM39, RCOR1, RFC1, RFC2, RFC3, RFC4, RFC5, RIF1, RNH1, RPA1, RPL10, RPL10A, RPL11, RPL13, RPL14, RPL17P39, RPL18, RPL21, RPL23A, RPL24,
RPL27, RPL27A, RPL28, RPL3, RPL35, RPL4, RPL6, RPL7, RPL7A, RPL8, RPL9, RPLP0, RPLP1, RPRD2, RPS10, RPS11, RPS13, RPS15, RPS17, RPS18, RPS2, RPS24, RPS27A, RPS3, RPS3A,
RPS4X, RPS4Y1, RPS5, RPS7, RPS8, RRN3, RRP12, RRP1B, RUVBL1, RUVBL2, SCAF4, SEC16A, SEPTIN10, SEPTIN11, SEPTIN2, SEPTIN6, SEPTIN7, SEPTIN8, SEPTIN9, SF3B2, SHC1, SKP1, SMARCA4, SMARCA5, SMARCC2,
SMARCD3, SNRNP200, SNRPA1, SNRPD1, SNX3, SP1, SPEN, SPR, SRP14, SRRM2, STAT5A, SYMPK, TAF10, TAF1B, TAF1C, TARDBP, TCOF1, TCP1, TERF2, TERF2IP, TLN1, TOP1, TOP2A, TOP2B, TRA2B,
TRIP13, TRRAP, TUBA1B, TUBA3E, TUBB, TUBB3, TUBB4B, TUBB6, TUBGCP2, U2AF1, U2AF2, UBA5, UBE2K, VCL, VIM, VIRMA, WDR36, WDR5, WDR82, WRNIP1, WTAP, XPO1, YBX1, YWHAE, YWHAG,
YWHAZ, ZC3H13, ZC3HC1
